# protein-arginine omega-N symmetric methyltransferase activity (GO:0035243)

Organism: Rattus norvegicus
Source: miEAA, GO Annotations indirect mature

microRNAs (1):
- rno-miR-18a-5p
